GO0034260 negative regulation of gtpase activity
Mus musculus, miEAA, miRWalk GO mature

microRNAs (12):
- mmu-miR-16-5p
- mmu-miR-541-5p
- mmu-miR-26a-5p
- mmu-miR-15b-5p
- mmu-miR-181a-5p
- mmu-miR-223-3p
- mmu-miR-322-5p
- mmu-miR-195a-5p
- mmu-miR-7b-5p
- mmu-miR-17-5p
- mmu-miR-297a-5p
- mmu-miR-205-5p
